Organism: Rattus norvegicus
Source: Rat Genome Database Pathway Ontology annotations
Evidence codes: IEA electronic annotation

Genes annotated directly: IEA from KEGG (86):
Actn1, Actn2, Actn3, Actn4, C1qa, C1qb, C1qc, C1r, C1s, C2, C3, C4b, C5, C6, C7, C8a, C8b, C8g, C9, Cd28, Cd40, Cd40lg, Cd80, Cd86, Ctsg,
Elane, Fcgr1a, Fcgr2a, Fcgr2b, Fcgr3a, Grin2a, Grin2b, H2ab2, H2ac1, H2ac18, H2ac20, H2ac21, H2ac25, H2ac4, H2aj, H2ax, H2az1, H2az2l3, H2bc1, H2bc12, H2bc21, H2bc27, H2bc4, H2bc8, H2bc9,
H3-7l, H3c15, H3f3al3, H3f3b, H4c1, H4c14, H4c8, Hist1h2ac, Hist1h2af, Hist1h2ah, Hist1h2ai, Hist1h2an, Hist1h2ao, Hist1h2bg, Hist3h2ba, Ifng, Il10, Macroh2a1, Macroh2a2, Mcpt8l2, Mcpt8l3, Ro60, RT1-Ba, RT1-Bb, RT1-Da,
RT1-Db1, RT1-DMa, RT1-DMb, RT1-DOa, RT1-DOb, RT1-Ha, Snrpb, Snrpd1, Ssb, Tnf, Trim21

Pathway: systemic lupus erythematosus pathway
Systemic lupus erythematosus (SLE) is an autoimmune condition that can affect many parts of the body and which, although treatable, does not have a cure. Activation of complement and deregulations of immune regulatory and signaling pathways contribute in ways that are incompletely understood.
Identifier: PW:0001023
Synonyms: SLE pathway
Parent terms: is a immune system disease pathway
